Organism: Bos taurus
Source: Gene Ontology annotations
Aspect: biological process
Evidence codes: IEA electronic annotation

Genes annotated directly (2):
- KCNK3 (potassium two pore domain channel subfamily K member 3): involved in, IEA
- KCNK9 (potassium two pore domain channel subfamily K member 9): involved in, IEA

GO term: regulation of action potential firing rate
Any process that regulates the frequency of action potentials in a spike train.
Identifier: GO:0099605
Parent terms: is a regulation of action potential
